Tapasin-ERp57 complex
Rattus norvegicus, Gene Ontology annotations

Subunit of the MHC class I peptide loading complex (GO:0042824) (=PLC) involved in the assembly of the heavy-chain-beta2-microglobulin dimers of the MHC class I molecules that fold with eight to ten residue peptides in the endoplasmic reticulum. Required for the inhibition of the reduction of the disulfide bonds of the heavy chains and the assembly and stabilization of the PLC, suggesting it may play a structural rather than a catalytic role.

Identifier: GO:0061779
Parent terms: is a membrane protein complex; is a endoplasmic reticulum protein-containing complex; part of MHC class I peptide loading complex
Aspect: cellular component
Evidence codes: ISO sequence orthology

Genes annotated directly (2):
- Pdia3 (protein disulfide isomerase family A, member 3): part of, ISO
- Tapbp (TAP binding protein): part of, ISO
